# cholesterol homeostasis

Organism: Gallus gallus
Source: Gene Ontology annotations
Aspect: biological process
Evidence codes: IBA biological aspect of ancestor; IDA direct assay; IEA electronic annotation; IMP mutant phenotype; ISS sequence or structural similarity

Any process involved in the maintenance of an internal steady state of cholesterol within an organism or cell.

Genes annotated directly (6):
- CYP7A1 (cytochrome P450 family 7 subfamily A member 1): involved in, IEA; IBA
- DISP3 (dispatched RND transporter family member 3): involved in, IDA PMID:19179482
- LDAH (lipid droplet associated hydrolase): involved in, IBA; IEA; ISS
- NFE2L1 (nuclear factor, erythroid 2 like 1): involved in, ISS PMID:29149604
- OVOA (ovomucin subunit alpha): involved in, IMP PMID:11942477; IEA
- OVOB (ovomucin subunit beta): involved in, IMP PMID:11942477; IEA

Genes annotated directly: involved in, IBA; IEA (12):
ABCG1, ABCG4, ABCG5, ABCG8, ANGPTL3, APOB, EPHX2, LIPC, LIPG, LPL, NPC1, NR1H3

Genes annotated directly: involved in, IEA (30):
- A0A8V0ZRJ7
- A0A8V1A3Y0
- ABCA1 (ATP binding cassette subfamily A member 1)
- ABCA2 (ATP binding cassette subfamily A member 2)
- ABCA5 (ATP binding cassette subfamily A member 5)
- ABCB11 (ATP binding cassette subfamily B member 11)
- APOA1 (apolipoprotein AI)
- APOA4 (apolipoprotein A4)
- APOA5 (apolipoprotein A5)
- DGAT2 (diacylglycerol O-acyltransferase 2)
- GPHRB (golgi pH regulator B)
- GRAMD1B (GRAM domain containing 1B)
- HDAC9 (histone deacetylase 9)
- HNF4A (hepatocyte nuclear factor 4 alpha)
- INSIG1 (insulin induced gene 1)
- LAMTOR1 (late endosomal/lysosomal adaptor, MAPK and MTOR activator 1)
- LCAT (lecithin-cholesterol acyltransferase)
- LDLRAP1 (low density lipoprotein receptor adaptor protein 1)
- LIMA1 (LIM domain and actin binding 1)
- LRP5 (LDL receptor related protein 5)
- MYLIP (myosin regulatory light chain interacting protein)
- NR1D1 (nuclear receptor subfamily 1 group D member 1)
- PCSK9 (proprotein convertase subtilisin/kexin type 9)
- PLA2G10 (phospholipase A2 group X)
- RAB7A (RAB7A, member RAS oncogene family)
- RILP (Rab interacting lysosomal protein)
- SCARB1 (scavenger receptor class B member 1)
- SIRT1 (sirtuin 1)
- TMEM97 (transmembrane protein 97)
- TSKU (tsukushi, small leucine rich proteoglycan)

Genes annotated directly: involved in, IBA (9):
- CYP7B1 (cytochrome P450 family 7 subfamily B member 1)
- CYP39A1 (cytochrome P450 family 39 subfamily A member 1)
- CETP (cholesteryl ester transfer protein)
- APOC3 (apolipoprotein C3)
- LOC419888 (bile acid receptor-like)
- LOC771362 (pancreatic triacylglycerol lipase-like)
- PNLIPRP1 (pancreatic lipase related protein 1)
- PLA2G12B (phospholipase A2 group XIIB)
- PNLIPRP3 (pancreatic lipase related protein 3)

Identifier: GO:0042632
Parent terms: is a sterol homeostasis
